Organism: Caenorhabditis elegans
Source: TransmiR v3, ChIP-seq

Level 1: binding at a predicted promoter (9):
- cel-mir-356a
- cel-mir-249
- cel-mir-253
- cel-mir-52
- cel-mir-2221
- cel-mir-62
- cel-mir-74
- cel-mir-230
- cel-mir-73

Transcription factor: ztf-7 (Zinc finger protein ztf-7)
